GO term: all-trans-retinyl-ester hydrolase, 11-cis retinol forming activity
Species: Xenopus tropicalis
Database: Gene Ontology annotations
Description: Catalysis of the reaction: H2O + all-trans-retinyl ester = 11-cis-retinol + fatty acid.
Identifier: GO:0052885
Parent terms: is a carboxylic ester hydrolase activity
Aspect: molecular function
Evidence codes: IBA biological aspect of ancestor

Genes annotated directly (1):
- rpe65 (retinal pigment epithelium-specific protein 65kDa): enables, IBA
